microRNA set: PSMD14
Species: Homo sapiens
Database: miEAA, miRTarBase mature

microRNAs (1):
hsa-miR-23b-3p
